GO term: RNA NAD-cap (NMN-forming) hydrolase activity
Species: Mus musculus
Database: Gene Ontology annotations
Description: Catalysis of the reaction: a 5'-end NAD+-phospho-ribonucleoside in mRNA + H2O = a 5'-end phospho-adenosine-phospho-ribonucleoside in mRNA + beta-nicotinamide D-ribonucleotide + 2 H+.
Identifier: GO:0110153
Parent terms: is a pyrophosphatase activity; is a catalytic activity, acting on RNA
Aspect: molecular function
Evidence codes: EXP inferred from experiment; IDA direct assay; IEA electronic annotation; ISO sequence orthology

Genes annotated directly (2):
- Nudt12 (nudix hydrolase 12): enables, IDA PMID:31101919; EXP PMID:32432673; IEA; ISO
- Nudt16 (nudix hydrolase 16): enables, ISO
